# positive regulation by host of viral transcription (GO:0043923)

Organism: Homo sapiens
Source: miEAA, GO Annotations indirect mature

microRNAs (575):
hsa-miR-485-5p, hsa-miR-24-3p, hsa-miR-4480, hsa-miR-6890-3p, hsa-miR-6795-5p, hsa-miR-877-5p, hsa-let-7a-5p, hsa-miR-520f-5p, hsa-miR-219b-3p, hsa-miR-4271, hsa-miR-3194-5p, hsa-miR-2681-5p, hsa-miR-7156-3p, hsa-miR-6812-5p, hsa-miR-6867-3p, hsa-miR-4678, hsa-miR-520e-3p, hsa-miR-6752-3p, hsa-miR-4531, hsa-miR-6895-3p, hsa-miR-211-5p, hsa-miR-1304-3p, hsa-miR-221-5p, hsa-miR-877-3p, hsa-miR-7113-3p,
hsa-miR-4257, hsa-miR-320e, hsa-miR-4326, hsa-miR-6756-3p, hsa-miR-93-3p, hsa-miR-6793-3p, hsa-miR-198, hsa-miR-449a, hsa-miR-101-3p, hsa-miR-16-1-3p, hsa-miR-4802-3p, hsa-miR-520d-3p, hsa-miR-4762-5p, hsa-miR-4503, hsa-miR-548l, hsa-miR-4672, hsa-miR-6086, hsa-miR-6748-3p, hsa-miR-4276, hsa-miR-4292, hsa-miR-1238-5p, hsa-miR-4290, hsa-miR-605-3p, hsa-miR-4786-5p, hsa-miR-155-5p,
hsa-miR-6893-3p, hsa-miR-3188, hsa-miR-1277-5p, hsa-miR-7157-5p, hsa-miR-9-5p, hsa-miR-6766-5p, hsa-miR-2355-5p, hsa-miR-26b-5p, hsa-miR-503-5p, hsa-miR-30c-5p, hsa-miR-8084, hsa-miR-196b-5p, hsa-miR-22-3p, hsa-miR-15b-5p, hsa-miR-4524a-5p, hsa-miR-8085, hsa-miR-6746-5p, hsa-miR-548m, hsa-miR-637, hsa-miR-92a-3p, hsa-miR-302c-3p, hsa-miR-4443, hsa-miR-512-3p, hsa-miR-302b-3p, hsa-miR-4310,
hsa-miR-186-5p, hsa-miR-4768-3p, hsa-miR-6778-5p, hsa-miR-4758-5p, hsa-miR-4469, hsa-miR-6840-3p, hsa-miR-31-3p, hsa-miR-548c-3p, hsa-miR-302c-5p, hsa-miR-203a-5p, hsa-miR-4716-3p, hsa-miR-150-5p, hsa-miR-615-3p, hsa-miR-3681-3p, hsa-miR-762, hsa-miR-3926, hsa-miR-7162-3p, hsa-miR-6760-3p, hsa-miR-4697-5p, hsa-miR-96-3p, hsa-miR-4524b-5p, hsa-miR-4533, hsa-miR-466, hsa-miR-3192-3p, hsa-miR-33a-5p,
hsa-miR-6809-5p, hsa-miR-548ao-5p, hsa-miR-1301-3p, hsa-miR-603, hsa-miR-5047, hsa-miR-182-5p, hsa-miR-326, hsa-miR-4421, hsa-miR-302e, hsa-miR-627-3p, hsa-miR-6512-3p, hsa-miR-5193, hsa-miR-367-3p, hsa-miR-500b-5p, hsa-miR-1248, hsa-miR-3622a-3p, hsa-miR-5001-5p, hsa-miR-296-5p, hsa-miR-608, hsa-miR-5695, hsa-miR-6134, hsa-miR-6738-5p, hsa-miR-3190-5p, hsa-miR-3622b-5p, hsa-miR-212-5p,
hsa-miR-6126, hsa-miR-1-3p, hsa-miR-1208, hsa-miR-4647, hsa-miR-7846-3p, hsa-miR-6835-5p, hsa-miR-562, hsa-miR-4693-3p, hsa-miR-6819-5p, hsa-miR-6734-5p, hsa-miR-29c-3p, hsa-miR-92a-2-5p, hsa-miR-190a-3p, hsa-miR-5583-3p, hsa-miR-675-3p, hsa-miR-5590-5p, hsa-miR-548u, hsa-miR-4299, hsa-miR-342-3p, hsa-miR-4659a-5p, hsa-miR-6832-3p, hsa-miR-3135a, hsa-miR-369-3p, hsa-miR-520b-3p, hsa-miR-519e-5p,
hsa-miR-3173-3p, hsa-miR-3151-3p, hsa-miR-452-3p, hsa-miR-31-5p, hsa-miR-4300, hsa-miR-4793-3p, hsa-miR-4492, hsa-miR-6808-5p, hsa-miR-4472, hsa-miR-1297, hsa-miR-30b-5p, hsa-miR-30e-5p, hsa-miR-1281, hsa-miR-193b-3p, hsa-miR-329-3p, hsa-miR-362-5p, hsa-miR-550b-3p, hsa-miR-6835-3p, hsa-miR-8078, hsa-miR-3143, hsa-miR-4759, hsa-miR-5697, hsa-miR-377-5p, hsa-miR-3189-3p, hsa-miR-6859-3p,
hsa-miR-7978, hsa-miR-4662b, hsa-miR-6885-5p, hsa-miR-6730-3p, hsa-miR-6871-5p, hsa-miR-27a-3p, hsa-miR-518a-5p, hsa-miR-6855-5p, hsa-miR-570-3p, hsa-miR-1200, hsa-miR-6778-3p, hsa-miR-4756-5p, hsa-miR-3191-3p, hsa-miR-372-3p, hsa-miR-8485, hsa-miR-508-5p, hsa-miR-4493, hsa-let-7c-5p, hsa-miR-670-5p, hsa-miR-3660, hsa-miR-4453, hsa-miR-5699-3p, hsa-miR-6785-5p, hsa-miR-1321, hsa-miR-4426,
hsa-miR-219a-2-3p, hsa-miR-4700-3p, hsa-miR-3611, hsa-miR-370-3p, hsa-miR-7152-5p, hsa-miR-2467-5p, hsa-miR-4695-3p, hsa-miR-140-5p, hsa-miR-6878-5p, hsa-miR-574-3p, hsa-miR-192-5p, hsa-miR-4691-5p, hsa-let-7f-5p, hsa-miR-4691-3p, hsa-miR-4447, hsa-miR-7159-5p, hsa-miR-200b-5p, hsa-miR-6791-5p, hsa-miR-139-5p, hsa-miR-570-5p, hsa-miR-548t-3p, hsa-miR-3691-3p, hsa-miR-5011-5p, hsa-miR-3929, hsa-miR-3622b-3p,
hsa-miR-125a-5p, hsa-miR-500a-5p, hsa-miR-520a-3p, hsa-miR-3065-5p, hsa-miR-2110, hsa-miR-548aa, hsa-miR-6784-5p, hsa-miR-650, hsa-miR-328-5p, hsa-miR-548q, hsa-miR-32-5p, hsa-miR-6848-5p, hsa-miR-17-5p, hsa-miR-4456, hsa-let-7d-5p, hsa-miR-4308, hsa-miR-27b-3p, hsa-miR-30c-2-3p, hsa-miR-455-3p, hsa-miR-6792-3p, hsa-miR-548av-3p, hsa-miR-505-3p, hsa-miR-4526, hsa-miR-5190, hsa-miR-501-5p,
hsa-miR-4434, hsa-miR-302d-3p, hsa-miR-6509-5p, hsa-miR-7160-3p, hsa-miR-373-3p, hsa-miR-5000-5p, hsa-miR-6083, hsa-miR-301a-3p, hsa-miR-3925-3p, hsa-miR-548k, hsa-miR-5787, hsa-miR-3663-5p, hsa-miR-548ap-3p, hsa-miR-484, hsa-miR-4477b, hsa-miR-4433b-3p, hsa-miR-21-5p, hsa-miR-7849-3p, hsa-miR-205-5p, hsa-miR-892b, hsa-miR-7110-5p, hsa-miR-633, hsa-miR-548s, hsa-miR-199b-5p, hsa-miR-129-5p,
hsa-miR-4720-3p, hsa-miR-4649-3p, hsa-miR-15a-5p, hsa-miR-548ba, hsa-miR-4725-3p, hsa-miR-25-3p, hsa-miR-6885-3p, hsa-miR-374b-5p, hsa-miR-200c-3p, hsa-miR-8054, hsa-miR-1825, hsa-miR-6792-5p, hsa-miR-6827-5p, hsa-miR-519a-3p, hsa-miR-4465, hsa-miR-4287, hsa-miR-144-3p, hsa-miR-548as-3p, hsa-miR-16-2-3p, hsa-miR-590-3p, hsa-miR-10a-5p, hsa-miR-199a-5p, hsa-miR-5591-5p, hsa-miR-6739-5p, hsa-miR-3128,
hsa-miR-4312, hsa-miR-5585-5p, hsa-miR-4700-5p, hsa-miR-4427, hsa-miR-7977, hsa-miR-6719-3p, hsa-miR-378a-5p, hsa-miR-195-3p, hsa-miR-5582-5p, hsa-miR-1237-5p, hsa-miR-6788-5p, hsa-miR-6764-3p, hsa-miR-548av-5p, hsa-miR-30c-1-3p, hsa-miR-6514-5p, hsa-miR-383-3p, hsa-miR-7161-5p, hsa-miR-8073, hsa-miR-216b-3p, hsa-miR-654-3p, hsa-miR-410-3p, hsa-miR-93-5p, hsa-miR-92b-3p, hsa-miR-6780b-5p, hsa-miR-204-5p,
hsa-miR-4783-5p, hsa-miR-5006-3p, hsa-miR-6802-5p, hsa-miR-519b-3p, hsa-miR-222-3p, hsa-miR-6783-3p, hsa-miR-4498, hsa-miR-6818-5p, hsa-miR-4282, hsa-miR-665, hsa-miR-6765-3p, hsa-miR-646, hsa-miR-555, hsa-miR-6887-5p, hsa-miR-6771-3p, hsa-miR-922, hsa-miR-297, hsa-miR-6747-3p, hsa-miR-141-5p, hsa-miR-6891-5p, hsa-miR-5694, hsa-miR-4516, hsa-miR-5194, hsa-miR-5692c, hsa-miR-6794-5p,
hsa-miR-335-5p, hsa-miR-149-3p, hsa-miR-424-5p, hsa-miR-874-3p, hsa-miR-7703, hsa-miR-3146, hsa-miR-423-5p, hsa-miR-6849-3p, hsa-miR-940, hsa-miR-153-5p, hsa-miR-1266-3p, hsa-miR-6720-5p, hsa-miR-548n, hsa-miR-6736-3p, hsa-miR-92a-1-5p, hsa-miR-6787-3p, hsa-miR-4499, hsa-miR-133b, hsa-miR-6843-3p, hsa-miR-548g-3p, hsa-miR-4745-5p, hsa-miR-4428, hsa-miR-6796-3p, hsa-miR-3157-5p, hsa-miR-4802-5p,
hsa-miR-1304-5p, hsa-miR-6516-5p, hsa-miR-5572, hsa-miR-4651, hsa-miR-544b, hsa-miR-200a-5p, hsa-miR-34c-3p, hsa-miR-331-3p, hsa-miR-302f, hsa-miR-5681b, hsa-miR-548ag, hsa-miR-4668-3p, hsa-miR-133a-3p, hsa-miR-4274, hsa-miR-23b-3p, hsa-miR-206, hsa-miR-30d-5p, hsa-miR-6511a-5p, hsa-miR-612, hsa-miR-6131, hsa-miR-30a-3p, hsa-miR-8076, hsa-miR-452-5p, hsa-miR-649, hsa-miR-4755-5p,
hsa-miR-98-5p, hsa-miR-365a-3p, hsa-miR-1910-3p, hsa-miR-219b-5p, hsa-miR-342-5p, hsa-miR-4696, hsa-miR-6081, hsa-miR-4642, hsa-miR-3178, hsa-miR-660-3p, hsa-miR-3149, hsa-miR-3612, hsa-miR-6884-5p, hsa-miR-374a-5p, hsa-miR-520f-3p, hsa-miR-202-3p, hsa-miR-4724-5p, hsa-miR-103a-3p, hsa-miR-195-5p, hsa-miR-6807-5p, hsa-miR-194-5p, hsa-miR-658, hsa-miR-4667-3p, hsa-miR-497-5p, hsa-miR-1296-3p,
hsa-miR-7160-5p, hsa-miR-4739, hsa-miR-6749-3p, hsa-miR-5692b, hsa-miR-191-5p, hsa-miR-1250-3p, hsa-miR-1247-3p, hsa-miR-767-3p, hsa-miR-4722-5p, hsa-miR-505-5p, hsa-miR-1470, hsa-miR-4731-5p, hsa-miR-429, hsa-miR-4488, hsa-miR-6842-5p, hsa-miR-1827, hsa-miR-4728-5p, hsa-miR-6733-5p, hsa-miR-4772-3p, hsa-miR-3934-3p, hsa-miR-181d-5p, hsa-miR-6755-5p, hsa-miR-149-5p, hsa-miR-145-5p, hsa-miR-362-3p,
hsa-miR-128-3p, hsa-miR-6771-5p, hsa-miR-4328, hsa-miR-7109-5p, hsa-miR-186-3p, hsa-miR-4685-3p, hsa-miR-891b, hsa-miR-6852-5p, hsa-miR-670-3p, hsa-miR-8060, hsa-miR-2276-5p, hsa-miR-26a-5p, hsa-miR-215-5p, hsa-miR-3170, hsa-miR-3127-3p, hsa-miR-130b-5p, hsa-miR-6743-3p, hsa-miR-920, hsa-miR-6516-3p, hsa-miR-6893-5p, hsa-miR-200b-3p, hsa-miR-766-3p, hsa-miR-6090, hsa-miR-582-5p, hsa-miR-589-3p,
hsa-miR-520c-3p, hsa-miR-324-5p, hsa-miR-4318, hsa-miR-3065-3p, hsa-miR-6752-5p, hsa-miR-5196-5p, hsa-let-7b-5p, hsa-miR-4538, hsa-miR-124-3p, hsa-miR-218-5p, hsa-miR-548ax, hsa-miR-302a-3p, hsa-miR-3613-3p, hsa-miR-34a-5p, hsa-miR-4747-5p, hsa-miR-1296-5p, hsa-miR-519c-3p, hsa-miR-625-5p, hsa-miR-107, hsa-miR-8089, hsa-miR-583, hsa-miR-6848-3p, hsa-miR-136-5p, hsa-miR-381-3p, hsa-miR-3153,
hsa-miR-340-3p, hsa-miR-374c-5p, hsa-miR-3975, hsa-miR-6838-5p, hsa-miR-185-3p, hsa-miR-671-5p, hsa-miR-6726-5p, hsa-miR-6756-5p, hsa-miR-5192, hsa-miR-6737-5p, hsa-miR-375-3p, hsa-miR-6834-3p, hsa-miR-6883-5p, hsa-miR-3941, hsa-miR-595, hsa-miR-3074-5p, hsa-miR-29b-3p, hsa-miR-6816-3p, hsa-miR-6827-3p, hsa-miR-365b-3p, hsa-miR-216b-5p, hsa-miR-655-3p, hsa-miR-203a-3p, hsa-miR-16-5p, hsa-miR-6867-5p,
hsa-miR-2467-3p, hsa-miR-4659b-5p, hsa-miR-6846-5p, hsa-miR-515-5p, hsa-miR-3692-3p, hsa-miR-4680-3p, hsa-miR-4485-5p, hsa-miR-1233-5p, hsa-miR-5703, hsa-miR-1914-3p, hsa-miR-4668-5p, hsa-miR-6765-5p, hsa-miR-216a-3p, hsa-miR-4667-5p, hsa-miR-498-5p, hsa-miR-302a-5p, hsa-miR-330-3p, hsa-miR-181b-5p, hsa-miR-600, hsa-miR-223-3p, hsa-miR-6841-5p, hsa-miR-99b-5p, hsa-miR-30a-5p, hsa-miR-527, hsa-miR-3140-5p,
hsa-miR-1305, hsa-miR-4749-3p, hsa-miR-7152-3p, hsa-miR-4530, hsa-miR-6800-5p, hsa-miR-137-3p, hsa-miR-363-3p, hsa-miR-6124, hsa-miR-519d-5p, hsa-miR-4505, hsa-miR-574-5p, hsa-miR-4481, hsa-miR-6824-3p, hsa-miR-4478, hsa-miR-197-3p, hsa-miR-548ai, hsa-miR-371b-3p, hsa-miR-711, hsa-miR-8080, hsa-miR-3650, hsa-miR-1343-3p, hsa-miR-4803, hsa-miR-6731-5p, hsa-miR-3184-5p, hsa-miR-4804-3p
